Organism: Arabidopsis thaliana
Source: Gene Ontology annotations
Aspect: molecular function
Evidence codes: IBA biological aspect of ancestor

Genes annotated directly: enables, IBA (6):
CUL4, AT1G43140, CUL2, CUL1, CUL3B, CUL3

GO term: ubiquitin ligase complex scaffold activity
The binding activity of a molecule that brings together an ubiquitin ligase and an ubiquitin ligase-substrate adaptor, permitting those molecules to function in a coordinated way.
Identifier: GO:0160072
Parent terms: is a protein complex scaffold activity
